Organism: Macaca mulatta
Source: Gene Ontology annotations
Aspect: molecular function
Evidence codes: IEA electronic annotation

Genes annotated directly (2):
- SLC15A3 (solute carrier family 15 member 3): enables, IEA
- SLC15A4 (solute carrier family 15 member 4): enables, IEA

GO term: peptidoglycan transmembrane transporter activity
Enables the transfer of peptidoglycans, a class of glycoconjugates found in bacterial cell walls, from one side of a membrane to the other.
Identifier: GO:0015647
Synonyms: murein transporter activity
Parent terms: is a macromolecule transmembrane transporter activity; is a carbohydrate derivative transmembrane transporter activity
